phenotypic switching
Candida parapsilosis CDC317, Gene Ontology annotations

A reversible switch of a cell from one cell type or form to another, at a frequency above the expected frequency for somatic mutations. Phenotypic switching involves changes in cell morphology and altered gene expression patterns. For example, Candida albicans switches from white cells to opaque cells for sexual mating. Phenotypic switching also occurs in multicellular organisms; smooth muscle cells (SMCs) exhibit phenotypic transitions to allow rapid adaption to fluctuating environmental cues.

Identifier: GO:0036166
Parent terms: is a cellular process
Aspect: biological process
Evidence codes: IMP mutant phenotype

Genes annotated directly (1):
- EFG1 (KilA-N domain-containing central transcriptional regulator EFG1): acts upstream of or within, IMP PMID:23895281
